microRNA set: growth factor dependent regulation of skeletal muscle satellite cell proliferation (GO:0014843)
Species: Mus musculus
Database: miEAA, GO Annotations indirect mature

microRNAs (2):
mmu-miR-15a-5p mmu-miR-16-5p
